abolished phosphoribosylaminoimidazolecarboxamide formyltransferase activity
Schizosaccharomyces pombe, PomBase single-locus phenotype annotations

A molecular function phenotype in which phosphoribosylaminoimidazolecarboxamide formyltransferase (AICAR formyltransferase) activity is absent.

Identifier: FYPO:0003312
Synonyms: abolished AICAR formyltransferase activity; phosphoribosylaminoimidazolecarboxamide formyltransferase activity abolished
Parent terms: is a abolished catalytic activity; is a abnormal phosphoribosylaminoimidazolecarboxamide formyltransferase activity

Genes whose perturbation gives this phenotype (1):
- ade10 (bifunctional IMP cyclohydrolase/phosphoribosylaminoimidazolecarboxamideformyltransferase): ade10-20 (unknown, Not assayed or wild type, Enzyme assay data) PMID:24186301; ade10-6 (unknown, Not assayed or wild type, Enzyme assay data) PMID:24186301; ade10-9 (unknown, Not assayed or wild type, Enzyme assay data) PMID:24186301; 10 more
